Organism: Homo sapiens
Source: ChEA3 tissue library, urinary
Content: genes co-expressed with the factor in samples of this tissue

Co-expressed genes (300):
GATA4, HMX3, SLIT2, DLX4, BARHL2, LINC02693, DMRTA2, FZD9, SP9, GBX1, NKX2-5, SLFN11, MPP2, GEMIN4, CERS1, LBX1, LHX2, JPH3, TLX3, PITX3, IGF2BP1, PCDH19, CDX2, FOXB1, NT5C3B,
MDC1, RNF40, RASL10B, ISL2, HMX1, HAND1, EDC3, ZNF689, SMC1A, PRPF8, LRFN1, BRSK2, REEP2, NKX3-2, MAPK8IP2, CKB, TOP3A, SENP3, DPYSL5, DPF1, FEV, SLC35F1, CDC25A, SYT3, TRIM9,
SNAP47, ELOVL4, PTF1A, PRC1, DAXX, GRK6, BCOR, INTS14, CDT1, RADX, NOC2L, ENO1, MAZ, COPS3, FOXG1, XRCC6, DHFR, NKX2-8, KDM5C, ESPL1, PDXP, NCAPH, MNX1, UTF1, SLAIN1,
PARP1, KHSRP, EFTUD2, NCAPD3, EN2, EPOP, NPTX1, SPEN, KPNB1, NEUROG2, SMG8, DIRAS1, UBE2O, CCT7, HTR6, RIMS4, MCM2, TAF5, SCML2, GLO1, UBE2S, BCORL1, ALKBH5, RBM42, ABT1,
NKX2-4, CFC1, ENTREP3, EIF4A3, PPP4C, ZNF282, RBBP7, ICMT, MCMBP, NCAPD2, MCM7, SCML1, ZNF503, ACLY, GTF3C1, SMOC1, MCM10, CDC23, DCLRE1B, BYSL, BRD2, DNAAF5, C1QBP, USP39, DHX30,
XRCC3, KIF7, SETD1A, NLE1, RAX, RPS2P46, WNT10B, FOXO3B, TCOF1, CHAF1A, PM20D2, KRTAP19-1, LRCH2, PFAS, CDC6, RP11-486O13.5, CDKN2C, SNRPB, PRRT4, BIRC5, BHLHE23, CBLN1, TIPIN, ZNF473, VGLL2,
TMEM121, HASPIN, AARS2, RPA1, LRP3, CENPU, RAC3, MCM3, AHRR, ALYREF, YME1L1, TAF5L, LLGL1, PRRC2A, CDK16, SPINK2, RP11-578F21.10, TBXT, PLK1, EXO1, KRT18P17, XTBD1, TRIP13, PLS3, HOXD13,
NUP133, AGBL5, PANK4, SLC10A4, MYBL2, DLX2, ESS2, GTSE1, UBE2M, RFC2, MCM6, CSK, MID1, FOXC1, POLD1, FARSA, MASTL, GNAZ, RDM1, TICRR, SRP68, FANCI, HROB, FXR2, PRMT5,
ABCB10, ZNF536, TCP1, SMIM45, EEF2, EPHA8, ZNF768, FBL, PCGF6, GLA, ADAM11, THAP10, NUP205, CCDC140, PELP1, TMOD1, TIGD3, PPP5C, AMHR2, TUBG1, AMOT, RNF138, PIP5K1A, RANBP1, SIX1,
LBR, NPPC, CBX2, HDHD5, SAE1, E2F1, ALDH18A1, RP6-24A23.6, FEN1, HEY2, NME4, C22orf46P, WBP11, NPAS1, BLMH, CMTR1, CDCA5, RP11-452G18.2, DHX37, SSRP1, PAX3, IRF2BP1, NOP2, HCN2, VWA5B2,
DHX16, KCNC1, IGKV1OR1-1, TLE3, RANGAP1, KLHDC3, FBXL19, PRMT2IP, LRRC47, LMNB1, CCDC117, CCT3, SDE2, CIAO1, DDX54, RPS2, PUSL1, RRM1, PSMD3, DTL, ZNF777, CDC45, TPI1, RFC5, URB2,
FOXM1, HOXC13, TRIM28, MBD3, PPM1E, KIF11, ADAT3, ALKBH1, FOXK2, CDK5R1, POLG, SNRPA1, BUB1, NDC1, PHF13, ERAL1, ARHGDIA, PDCD2L, DARS2, FTLP12, YBX3, CENPQ, MYBBP1A, HOXA13, HIRIP3

Transcription factor: GATA6 (GATA binding protein 6)
